Organism: Mus musculus
Source: Gene Ontology annotations
Aspect: biological process
Evidence codes: IDA direct assay; IEA electronic annotation; IGI genetic interaction; IMP mutant phenotype; ISO sequence orthology; ISS sequence or structural similarity

Genes annotated directly (31):
- Atp1a3 (ATPase, Na+/K+ transporting, alpha 3 polypeptide): acts upstream of or within, IMP PMID:22025725
- Cd2ap (CD2-associated protein): acts upstream of or within, IGI with Inppl1 PMID:28878342
- Cntnap2 (contactin associated protein-like 2): involved in, IMP PMID:32675284
- Ctsh (cathepsin H): involved in, ISS; IEA; ISO
- Dbndd2 (dysbindin domain containing 2): acts upstream of or within, IDA PMID:18096156
- Edn1 (endothelin 1): involved in, IDA PMID:20929948
- Egf (epidermal growth factor): involved in, IEA; ISO
- Fam3c (FAM3 metabolism regulating signaling molecule C): acts upstream of or within, IMP PMID:37226685
- Fbxo21 (F-box protein 21): acts upstream of or within, IMP PMID:35987460
- Fgf10 (fibroblast growth factor 10): involved in, IEA; ISO
- Fgf23 (fibroblast growth factor 23): involved in, IDA (part of calcium ion homeostasis; part of response to sodium phosphate) PMID:23523568
- Fgfr3 (fibroblast growth factor receptor 3): acts upstream of or within, IMP PMID:20053668
- Gpr146 (G protein-coupled receptor 146): acts upstream of or within, IMP PMID:31778654
- Grb10 (growth factor receptor bound protein 10): acts upstream of or within negative effect, IMP PMID:26941017
- Hesx1 (homeobox gene expressed in ES cells): acts upstream of or within, IMP PMID:31761678
- Hspa12b (heat shock protein family A (Hsp70) member 12B): acts upstream of or within, IMP (happens during response to lipopolysaccharide) PMID:26428851
- Htr2b (5-hydroxytryptamine (serotonin) receptor 2B): involved in, IMP PMID:20450948; IMP PMID:8621713; IEA; ISO
- Inppl1 (inositol polyphosphate phosphatase-like 1): acts upstream of or within, IGI with Cd2ap PMID:28878342
- Iqgap3 (IQ motif containing GTPase activating protein 3): acts upstream of or within, IMP (occurs in mammary gland epithelial cell) PMID:18604197
- Itgav (integrin alpha V): involved in, IDA PMID:16014375
- Map2k1 (mitogen-activated protein kinase kinase 1): acts upstream of or within, IGI with Map2k2 (occurs in left lung mesenchyme) PMID:25100655; IGI with Map2k2 (occurs in right lung mesenchyme) PMID:25100655 | involved in, IEA
- Map2k2 (mitogen-activated protein kinase kinase 2): acts upstream of or within, IGI with Map2k1 (occurs in left lung lobar bronchus mesenchyme) PMID:25100655; IGI with Map2k1 (occurs in right lung caudal lobe lobar bronchus mesenchyme) PMID:25100655 | involved in, IEA; ISO
- Mapk1 (mitogen-activated protein kinase 1): acts upstream of or within, IGI with Mapk3 PMID:19047410 | involved in, ISO; IEA
- Mapk3 (mitogen-activated protein kinase 3): acts upstream of or within, IGI with Mapk1 PMID:19047410
- Mir504 (microRNA 504): acts upstream of or within positive effect, IDA PMID:26941017
- Ptger4 (prostaglandin E receptor 4 (subtype EP4)): involved in, ISS; ISO
- Sox9 (SRY (sex determining region Y)-box 9): involved in, IDA PMID:21512138
- Wnk4 (WNK lysine deficient protein kinase 4): involved in, IMP PMID:22114204
- Ywhaz (tyrosine 3-monooxygenase/tryptophan 5-monooxygenase activation protein, zeta polypeptide): acts upstream of or within, IMP PMID:29118970
- Zfp36l1 (zinc finger protein 36, C3H type-like 1): involved in, ISS; IEA; ISO
- Zfp36l2 (zinc finger protein 36, C3H type-like 2): involved in, ISS; IEA; ISO

Genes annotated directly: involved in, ISO; IEA (4):
Ccl11, Smad4, Kars1, Prnp

Genes annotated directly: involved in, ISO (9):
Agt, Cckbr, Ccr3, Cxcr2, Grin1, Lrp1, Myc, Oxtr, Ptafr

Genes annotated directly: acts upstream of or within, ISO (5):
Gpr75, Tlr4, Dusp1, Neurl3, Ccl5

GO term: ERK1 and ERK2 cascade
A MAPK cascade containing at least the ERK1 or ERK2 MAP kinases. It starts with the activation of a MAP3K, and the consecutive activation of a MPK2K and of ERK1 or ERK2. The cascade can also contain an additional tier: the upstream MAP4K. The kinases in each tier phosphorylate and activate the kinase in the downstream tier. The ERK1/ERK2 cascade is activated by mitogens, growth factors, G protein-coupled receptors, and results in cellular responses such as cell proliferation, cell differentiation and development.
Identifier: GO:0070371
Synonyms: ERK1 and ERK2 signaling pathway; ERK1 and ERK2 signalling pathway; ERK1/2 cascade; extracellular signal-regulated kinase 1/2 (ERK1/2) cascade; extracellular signal-regulated kinase 1/2 cascade
Parent terms: is a MAPK cascade
